Adenocarcinoma of the gastroesophageal junction
Homo sapiens, Enrichr library DisGeNET

Set type: genes associated with a disease
Resource: https://www.disgenet.org

Genes (11):
- BRAF (B-Raf proto-oncogene, serine/threonine kinase)
- ERBB2 (erb-b2 receptor tyrosine kinase 2)
- HGF (hepatocyte growth factor)
- HSPA5 (heat shock protein family A (Hsp70) member 5)
- MTA3 (metastasis associated 1 family member 3)
- NEU1 (neuraminidase 1)
- NEURL1 (neuralized E3 ubiquitin protein ligase 1)
- PAK1 (p21 (RAC1) activated kinase 1)
- PTEN (phosphatase and tensin homolog)
- PTGS2 (prostaglandin-endoperoxide synthase 2)
- TIMP3 (TIMP metallopeptidase inhibitor 3)
